cellular response to fibroblast growth factor stimulus (GO:0044344)
Rattus norvegicus, miEAA, GO Annotations indirect mature

microRNAs (28):
rno-let-7a-5p rno-let-7b-5p rno-let-7c-5p rno-let-7d-3p rno-let-7i-5p rno-miR-1-3p rno-miR-129-5p rno-miR-132-3p rno-miR-138-5p rno-miR-150-5p rno-miR-185-5p rno-miR-18a-5p rno-miR-190a-5p rno-miR-200a-3p rno-miR-203a-3p rno-miR-212-3p rno-miR-223-3p rno-miR-27b-3p rno-miR-290 rno-miR-29a-3p rno-miR-29b-3p rno-miR-320-3p rno-miR-335 rno-miR-34a-3p rno-miR-378a-5p
rno-miR-382-5p rno-miR-503-5p rno-miR-92a-3p
